Gene set: Chemical Synaptic Transmission, Postsynaptic (GO:0099565)
Species: Homo sapiens
Database: Enrichr library GO Biological Process 2026
Set type: genes annotated to a Gene Ontology biological process
Resource: http://www.geneontology.org/

Genes (26):
- GRID2 (glutamate ionotropic receptor delta type subunit 2)
- GRIN1 (glutamate ionotropic receptor NMDA type subunit 1)
- LRRK2 (leucine rich repeat kinase 2)
- GRIN2B (glutamate ionotropic receptor NMDA type subunit 2B)
- RAB3GAP1 (RAB3 GTPase activating protein catalytic subunit 1)
- DRD4 (dopamine receptor D4)
- AKT1 (AKT serine/threonine kinase 1)
- ARRB2 (arrestin beta 2)
- GRIN2C (glutamate ionotropic receptor NMDA type subunit 2C)
- GLRA1 (glycine receptor alpha 1)
- MEF2C (myocyte enhancer factor 2C)
- DRD2 (dopamine receptor D2)
- CHRNA4 (cholinergic receptor nicotinic alpha 4 subunit)
- INSYN2A (inhibitory synaptic factor 2A)
- MET (MET proto-oncogene, receptor tyrosine kinase)
- CHRNA3 (cholinergic receptor nicotinic alpha 3 subunit)
- GRIN2A (glutamate ionotropic receptor NMDA type subunit 2A)
- MPP2 (MAGUK p55 scaffold protein 2)
- NPFF (neuropeptide FF-amide peptide precursor)
- GSK3A (glycogen synthase kinase 3 alpha)
- NLGN3 (neuroligin 3)
- CHRNA7 (cholinergic receptor nicotinic alpha 7 subunit)
- NPAS4 (neuronal PAS domain protein 4)
- GRIN2D (glutamate ionotropic receptor NMDA type subunit 2D)
- INSYN1 (inhibitory synaptic factor 1)
- GSK3B (glycogen synthase kinase 3 beta)
